Organism: Caenorhabditis elegans
Source: Alliance of Genome Resources disease annotations
Evidence codes: IEA electronic annotation

Associated genes (18):
- act-1 (Actin-1): implicated via orthology, IEA based on ACT1 (Sce)
- act-2 (Actin-2): implicated via orthology, IEA based on ACT1 (Sce)
- act-4 (Actin;Actin-4): implicated via orthology, IEA based on ACT1 (Sce)
- act-5 (Actin): implicated via orthology, IEA based on ACT1 (Sce)
- adm-4 (Disintegrin and metalloproteinase domain-containing protein 17 homolog): marker via orthology, IEA based on Adam17 (Rno)
- cri-2 (Putative metalloproteinase inhibitor tag-225): marker via orthology, IEA based on TIMP1 (Hsa), TIMP2 (Hsa), TIMP3 (Hsa)
- egl-4 (cGMP-dependent protein kinase;cGMP-dependent protein kinase egl-4): implicated via orthology, IEA based on PRKG1 (Hsa)
- fln-1 (Calponin-homology (CH) domain-containing protein;FiLamiN (actin binding protein) homolog): marker via orthology, IEA based on FLNA (Hsa)
- K03B8.6 (uncharacterized protein): marker via orthology, IEA based on MMP9 (Hsa), Mmp9 (Rno) | implicated via orthology, IEA based on MMP9 (Hsa)
- nmy-1 (Myosin-11): implicated via orthology, IEA based on MYH11 (Hsa)
- nmy-2 (Myosin-11): implicated via orthology, IEA based on MYH11 (Hsa)
- srp-2 (Serpin domain-containing protein): marker via orthology, IEA based on SERPINE1 (Hsa)
- srp-8 (Serpin domain-containing protein): marker via orthology, IEA based on SERPINE1 (Hsa)
- sup-17 (Disintegrin and metalloproteinase domain-containing protein 10 homolog): marker via orthology, IEA based on Adam10 (Rno)
- timp-1 (NTR domain-containing protein): marker via orthology, IEA based on TIMP2 (Hsa)
- zmp-2 (Matrix metalloproteinase-B): marker via orthology, IEA based on Mmp9 (Rno)
- zmp-3 (Matrix metalloproteinase-C): marker via orthology, IEA based on Mmp9 (Rno)
- zmp-5 (Peptidase metallopeptidase domain-containing protein): marker via orthology, IEA based on MMP1 (Hsa), MMP12 (Hsa), MMP14 (Hsa), MMP8 (Hsa), Mmp2 (Rno) | implicated via orthology, IEA based on MMP1 (Hsa)

Further genes annotated to more specific terms (3):
daf-4, daf-1, sma-6

Disease: thoracic aortic aneurysm
An aortic aneurysm that is located in the thoracic aorta.
Identifier: DOID:14004
Synonyms: thoracic aortic aneurysm and aortic dissection; THORACIC AORTIC ANEURYSM OR DISSECTION; Thoracic Aortic Aneurysms; Thoracic Aortic Aneurysms and Aortic Dissections; Thoracic Aortic Aneurysms and Dissections; thoracoabdominal aortic aneurysm
Parent terms: is a aortic aneurysm
Child terms with annotated genes: Loeys-Dietz syndrome 2 (1); Loeys-Dietz syndrome 1 (2)
